Disease: Werner Syndrome
Species: Homo sapiens
Database: DisGeNET, all sources
UMLS: C0043119
Class: Disease or Syndrome

Score 0.3 or more (1):
WRN

Score 0.1 to 0.3 (2):
BLM, HFM1

Score below 0.1, mostly text-mined (127):
- TP53 (tumor protein p53)
- PARP1 (poly(ADP-ribose) polymerase 1)
- RECQL4 (RecQ like helicase 4)
- FEN1 (flap structure-specific endonuclease 1)
- LMNA (lamin A/C)
- SERPINE1 (serpin family E member 1)
- POLB (DNA polymerase beta)
- RAD51 (RAD51 recombinase)
- XRCC6 (X-ray repair cross complementing 6)
- IGFBP3 (insulin like growth factor binding protein 3)
- ATR (ATR checkpoint kinase)
- CRK (CRK proto-oncogene, adaptor protein)
- MAPK14 (mitogen-activated protein kinase 14)
- EFEMP1 (EGF-like fibulin extracellular matrix protein 1)
- FN1 (fibronectin 1)
- GYPA (glycophorin A (MNS blood group))
- H2AX (H2A.X variant histone)
- MLH1 (mutL homolog 1)
- MRE11 (MRE11 double strand break repair nuclease)
- PCNA (proliferating cell nuclear antigen)
- PRKAR1A (protein kinase cAMP-dependent type I regulatory subunit alpha)
- MAPK1 (mitogen-activated protein kinase 1)
- RECQL (RecQ like helicase)
- TGFB1 (transforming growth factor beta 1)
- XRCC5 (X-ray repair cross complementing 5)
- AIMP2 (aminoacyl tRNA synthetase complex interacting multifunctional protein 2)
- RECQL5 (RecQ like helicase 5)
- GRAP2 (GRB2 related adaptor protein 2)
- AHSA1 (activator of HSP90 ATPase activity 1)
- RNF19A (ring finger protein 19A, RBR E3 ubiquitin protein ligase)
- POLDIP2 (DNA polymerase delta interacting protein 2)
- WRNIP1 (WRN helicase interacting protein 1)
- ABL1 (ABL proto-oncogene 1, non-receptor tyrosine kinase)
- ACTB (actin beta)
- ANK1 (ankyrin 1)
- APEX1 (apurinic/apyrimidinic endodeoxyribonuclease 1)
- APOA1 (apolipoprotein A1)
- ATM (ATM serine/threonine kinase)
- BRCA1 (BRCA1 DNA repair associated)
- CALCA (calcitonin related polypeptide alpha)
- CASP1 (caspase 1)
- CAT (catalase)
- CDC42 (cell division cycle 42)
- CDKN2A (cyclin dependent kinase inhibitor 2A)
- CKMT2 (creatine kinase, mitochondrial 2)
- COL3A1 (collagen type III alpha 1 chain)
- DCN (decorin)
- ACE (angiotensin I converting enzyme)
- DHX9 (DExH-box helicase 9)
- DKC1 (dyskerin pseudouridine synthase 1)
- DNA2 (DNA replication helicase/nuclease 2)
- ERCC1 (ERCC excision repair 1, endonuclease non-catalytic subunit)
- ERCC4 (ERCC excision repair 4, endonuclease catalytic subunit)
- EWSR1 (EWS RNA binding protein 1)
- FANCD2 (FA complementation group D2)
- FGFR1 (fibroblast growth factor receptor 1)
- MTOR (mechanistic target of rapamycin kinase)
- GCK (glucokinase)
- GOLGA3 (golgin A3)
- HOXA@ (homeobox A cluster)
- HOXA1 (homeobox A1)
- HOXA3 (homeobox A3)
- HOXA4 (homeobox A4)
- HOXA5 (homeobox A5)
- HOXA6 (homeobox A6)
- HOXA7 (homeobox A7)
- HOXA9 (homeobox A9)
- HOXA10 (homeobox A10)
- HOXA11 (homeobox A11)
- HOXA13 (homeobox A13)
- ICAM1 (intercellular adhesion molecule 1)
- IGF2 (insulin like growth factor 2)
- IL1A (interleukin 1 alpha)
- IL1B (interleukin 1 beta)
- INSR (insulin receptor)
- KDR (kinase insert domain receptor)
- LIG4 (DNA ligase 4)
- MBNL1 (muscleblind like splicing regulator 1)
- MECP2 (methyl-CpG binding protein 2)
- MYC (MYC proto-oncogene, bHLH transcription factor)
- NBN (nibrin)
- OGG1 (8-oxoguanine DNA glycosylase)
- PLG (plasminogen)
- PLIN1 (perilipin 1)
- POLD1 (DNA polymerase delta 1, catalytic subunit)
- POU1F1 (POU class 1 homeobox 1)
- PPARG (peroxisome proliferator activated receptor gamma)
- PPP2CB (protein phosphatase 2 catalytic subunit beta)
- RAC1 (Rac family small GTPase 1)
- RPS3 (ribosomal protein S3)
- RPS6KA3 (ribosomal protein S6 kinase A3)
- SLC2A1 (solute carrier family 2 member 1)
- SLC20A1 (solute carrier family 20 member 1)
- SSRP1 (structure specific recognition protein 1)
- TAGLN (transgelin)
- TERT (telomerase reverse transcriptase)
- TFRC (transferrin receptor)
- TIMP1 (TIMP metallopeptidase inhibitor 1)
- TOP3A (DNA topoisomerase III alpha)
- SUMO1 (small ubiquitin like modifier 1)
- RAD54L (RAD54 like)
- DHX16 (DEAH-box helicase 16)
- CES2 (carboxylesterase 2)
- EXO1 (exonuclease 1)
- PIWIL1 (piwi like RNA-mediated gene silencing 1)
- ADIPOQ (adiponectin, C1Q and collagen domain containing)
- DDX46 (DEAD-box helicase 46)
- RBPMS (RNA binding protein, mRNA processing factor)
- MMRN1 (multimerin 1)
- MON2 (MON2 regulator of endosome-to-Golgi trafficking)
- SAMHD1 (SAM and HD domain containing deoxynucleoside triphosphate triphosphohydrolase 1)
- PRPF19 (pre-mRNA processing factor 19)
- POLL (DNA polymerase lambda)
- DESI1 (desumoylating isopeptidase 1)
- SIRT6 (sirtuin 6)
- EXD3 (exonuclease 3'-5' domain containing 3)
- DDX19A (DEAD-box helicase 19A)
- ENOSF1 (enolase superfamily member 1)
- NEIL1 (nei like DNA glycosylase 1)
- CHD9 (chromodomain helicase DNA binding protein 9)
- BRIP1 (BRCA1 interacting DNA helicase 1)
- GTF2IRD2 (GTF2I repeat domain containing 2)
- PIWIL4 (piwi like RNA-mediated gene silencing 4)
- SLC35G1 (solute carrier family 35 member G1)
- APLF (aprataxin and PNKP like factor)
- MIR200C (microRNA 200c)
- H3P10 (H3 histone pseudogene 10)
